# monoatomic ion transmembrane transport

Organism: Homo sapiens
Source: Gene Ontology annotations
Aspect: biological process
Further genes annotated only to more specific terms: 682
Evidence codes: IBA biological aspect of ancestor; IDA direct assay; IEA electronic annotation; IMP mutant phenotype; ISS sequence or structural similarity; TAS traceable author statement

A process in which a monoatomic ion is transported across a membrane. Monatomic ions (also called simple ions) are ions consisting of exactly one atom.

Genes annotated directly (14):
- ANXA6 (annexin A6): involved in, IMP PMID:16605264
- ATP13A4 (ATPase 13A4): involved in, TAS; IEA
- ATP13A5 (ATPase 13A5): involved in, TAS; IEA
- ATP4A (ATPase H+/K+ transporting subunit alpha): involved in, TAS; IEA
- CHRNA7 (cholinergic receptor nicotinic alpha 7 subunit): involved in, IDA PMID:21718690; IEA; IBA
- GJA1 (gap junction protein alpha 1): involved in, IDA PMID:1696265
- GLRA2 (glycine receptor alpha 2): involved in, IDA PMID:2155780; IEA
- KCNK3 (potassium two pore domain channel subfamily K member 3): involved in, IMP PMID:12198146
- P2RX4 (purinergic receptor P2X 4): involved in, IDA PMID:10515189
- SLC12A1 (solute carrier family 12 member 1): involved in, ISS
- SLC24A2 (solute carrier family 24 member 2): acts upstream of or within, IDA PMID:18166528
- SLC24A5 (solute carrier family 24 member 5): acts upstream of or within, IDA PMID:18166528
- TMEM120A (transmembrane protein 120A): involved in, ISS; IEA
- ZACN (zinc activated ion channel): involved in, IDA PMID:12381728; IEA; IBA

Genes annotated directly: involved in, TAS (44):
ANO4, WWP1, CLCA4, ANO1, ANO3, CLCN4, ANO10, ATP8B1, ATP2B4, ATP2A1, ANO7, ANO5, ANO9, SLC17A3, ANO8, ATP11C, SLC9B1, ATP7B, ATP8B2, ANO2, ATP13A1, ANO6, NALCN, ATP8A1, ATP2B1,
TPCN2, ATP13A2, ATP10A, ATP10D, SLC9B2, CLCA2, TTYH3, CLCN6, ATP2A2, TTYH1, BEST1, ATP2B3, CLCN5, NEDD4L, ATP2A3, CLCA1, ATP2B2, ATP11B, TPCN1

Genes annotated directly: involved in, IEA; IBA (21):
- CHRNA9 (cholinergic receptor nicotinic alpha 9 subunit)
- CHRNG (cholinergic receptor nicotinic gamma subunit)
- HTR3D (5-hydroxytryptamine receptor 3D)
- CHRNA4 (cholinergic receptor nicotinic alpha 4 subunit)
- CHRNA6 (cholinergic receptor nicotinic alpha 6 subunit)
- CHRNB1 (cholinergic receptor nicotinic beta 1 subunit)
- CHRNA2 (cholinergic receptor nicotinic alpha 2 subunit)
- HTR3C (5-hydroxytryptamine receptor 3C)
- HTR3A (5-hydroxytryptamine receptor 3A)
- CHRNE (cholinergic receptor nicotinic epsilon subunit)
- CHRNA10 (cholinergic receptor nicotinic alpha 10 subunit)
- HTR3B (5-hydroxytryptamine receptor 3B)
- CHRFAM7A (CHRNA7 (exons 5-10) and FAM7A (exons A-E) fusion)
- CHRNA1 (cholinergic receptor nicotinic alpha 1 subunit)
- CHRND (cholinergic receptor nicotinic delta subunit)
- CHRNA3 (cholinergic receptor nicotinic alpha 3 subunit)
- HTR3E (5-hydroxytryptamine receptor 3E)
- CHRNA5 (cholinergic receptor nicotinic alpha 5 subunit)
- CHRNB3 (cholinergic receptor nicotinic beta 3 subunit)
- CHRNB2 (cholinergic receptor nicotinic beta 2 subunit)
- CHRNB4 (cholinergic receptor nicotinic beta 4 subunit)

Genes annotated directly: involved in, IEA (77):
- TMEM63B (transmembrane protein 63B)
- GABRE (gamma-aminobutyric acid type A receptor subunit epsilon)
- GABRG2 (gamma-aminobutyric acid type A receptor subunit gamma2)
- CATSPER3 (cation channel sperm associated 3)
- ASIC3 (acid sensing ion channel subunit 3)
- TMEM63A (transmembrane protein 63A)
- TMC7 (transmembrane channel like 7)
- TMC2 (transmembrane channel like 2)
- GABRR2 (gamma-aminobutyric acid type A receptor subunit rho2)
- GABRB1 (gamma-aminobutyric acid type A receptor subunit beta1)
- GABRR1 (gamma-aminobutyric acid type A receptor subunit rho1)
- GABRA1 (gamma-aminobutyric acid type A receptor subunit alpha1)
- TPTE (transmembrane phosphatase with tensin homology)
- P2RX1 (purinergic receptor P2X 1)
- CALHM3 (calcium homeostasis modulator 3)
- RYR2 (ryanodine receptor 2)
- ATP6V1F (ATPase H+ transporting V1 subunit F)
- GABRA2 (gamma-aminobutyric acid type A receptor subunit alpha2)
- TMEM37 (transmembrane protein 37)
- GABRB2 (gamma-aminobutyric acid type A receptor subunit beta2)
- GABRA3 (gamma-aminobutyric acid type A receptor subunit alpha3)
- SCNN1D (sodium channel epithelial 1 subunit delta)
- S100A6 (S100 calcium binding protein A6)
- GRIA3 (glutamate ionotropic receptor AMPA type subunit 3)
- GRIK4 (glutamate ionotropic receptor kainate type subunit 4)
- CATSPER4 (cation channel sperm associated 4)
- GRID2 (glutamate ionotropic receptor delta type subunit 2)
- GABRR3 (gamma-aminobutyric acid type A receptor subunit rho3)
- GJD3 (gap junction protein delta 3)
- GRIA1 (glutamate ionotropic receptor AMPA type subunit 1)
- GABRG1 (gamma-aminobutyric acid type A receptor subunit gamma1)
- GLRB (glycine receptor beta)
- CATSPER1 (cation channel sperm associated 1)
- GRID1 (glutamate ionotropic receptor delta type subunit 1)
- TMC1 (transmembrane channel like 1)
- GRIA2 (glutamate ionotropic receptor AMPA type subunit 2)
- TRPV1 (transient receptor potential cation channel subfamily V member 1)
- SLC26A5 (solute carrier family 26 member 5)
- GLRA1 (glycine receptor alpha 1)
- GABRA6 (gamma-aminobutyric acid type A receptor subunit alpha6)
- CALHM5 (calcium homeostasis modulator family member 5)
- LASP1 (LIM and SH3 protein 1)
- DCD (dermcidin)
- TPTE2 (transmembrane phosphoinositide 3-phosphatase and tensin homolog 2)
- CACNG5 (calcium voltage-gated channel auxiliary subunit gamma 5)
- GRIK2 (glutamate ionotropic receptor kainate type subunit 2)
- PLP2 (proteolipid protein 2)
- PIEZO2 (piezo type mechanosensitive ion channel component 2)
- GABRP (gamma-aminobutyric acid type A receptor subunit pi)
- TMC4 (transmembrane channel like 4)
- ASIC1 (acid sensing ion channel subunit 1)
- SFXN4 (sideroflexin 4)
- GABRQ (gamma-aminobutyric acid type A receptor subunit theta)
- TMC3 (transmembrane channel like 3)
- GRIA4 (glutamate ionotropic receptor AMPA type subunit 4)
- TMC8 (transmembrane channel like 8)
- GRIK3 (glutamate ionotropic receptor kainate type subunit 3)
- CALHM1 (calcium homeostasis modulator 1)
- TMC6 (transmembrane channel like 6)
- PIEZO1 (piezo type mechanosensitive ion channel component 1 (Er blood group))
- GABRA4 (gamma-aminobutyric acid type A receptor subunit alpha4)
- GLRA3 (glycine receptor alpha 3)
- CATSPER2 (cation channel sperm associated 2)
- TMC5 (transmembrane channel like 5)
- GJC1 (gap junction protein gamma 1)
- GABRD (gamma-aminobutyric acid type A receptor subunit delta)
- KCNC2 (potassium voltage-gated channel subfamily C member 2)
- SFXN5 (sideroflexin 5)
- GRIK5 (glutamate ionotropic receptor kainate type subunit 5)
- GRIK1 (glutamate ionotropic receptor kainate type subunit 1)
- SFXN3 (sideroflexin 3)
- SFXN1 (sideroflexin 1)
- GABRB3 (gamma-aminobutyric acid type A receptor subunit beta3)
- CNGA3 (cyclic nucleotide gated channel subunit alpha 3)
- GABRA5 (gamma-aminobutyric acid type A receptor subunit alpha5)
- SFXN2 (sideroflexin 2)
- GABRG3 (gamma-aminobutyric acid type A receptor subunit gamma3)

Complexes and other annotated entities (1):
- GABA-A receptor, beta3-gamma2 complex: involved in, IEA

Identifier: GO:0034220
Synonyms: ion membrane transport; transmembrane ion transport
Parent terms: is a monoatomic ion transport; is a transmembrane transport
Child terms with annotated genes: establishment or maintenance of transmembrane electrochemical gradient (16); monoatomic cation transmembrane transport (689); monoatomic anion transmembrane transport (136)
